# nicotinate-nucleotide diphosphorylase (carboxylating) activity

Organism: Aspergillus nidulans FGSC A4
Source: Gene Ontology annotations
Aspect: molecular function
Evidence codes: IBA biological aspect of ancestor; IEA electronic annotation

Catalysis of the reaction: CO2 + diphosphate + nicotinate D-ribonucleotide = 5-phospho-alpha-D-ribose 1-diphosphate + 2 H+ + quinolinate.

Genes annotated directly (1):
- ANIA_03431 (nicotinate-nucleotide diphosphorylase (carboxylating)): enables, IBA; IEA

Identifier: GO:0004514
Synonyms: nicotinate-nucleotide pyrophosphorylase (carboxylating) activity
Parent terms: is a pentosyltransferase activity
